microRNA set: negative regulation of phosphoprotein phosphatase activity (GO:0032515)
Species: Mus musculus
Database: miEAA, GO Annotations indirect mature

microRNAs (37):
mmu-miR-466i-3p, mmu-miR-24-3p, mmu-miR-1195, mmu-miR-26a-5p, mmu-miR-7a-5p, mmu-miR-362-3p, mmu-miR-466d-5p, mmu-miR-340-5p, mmu-miR-466m-3p, mmu-miR-466f-3p, mmu-miR-3089-5p, mmu-miR-342-3p, mmu-miR-7b-5p, mmu-miR-466n-5p, mmu-miR-692, mmu-miR-301b-3p, mmu-miR-466k, mmu-miR-669d-5p, mmu-miR-669o-3p, mmu-miR-669a-3p, mmu-miR-149-5p, mmu-miR-19b-3p, mmu-miR-466o-3p, mmu-miR-466i-5p, mmu-miR-124-3p,
mmu-miR-335-3p, mmu-miR-329-3p, mmu-miR-1894-5p, mmu-miR-3072-3p, mmu-miR-425-5p, mmu-miR-125a-3p, mmu-miR-377-3p, mmu-miR-30e-5p, mmu-miR-669a-3-3p, mmu-miR-3082-3p, mmu-miR-338-5p, mmu-miR-466l-5p
